attractive
Homo sapiens, Harmonizome dataset GeneRIF Biological Term Annotations

Set type: biological term
Association: gene-biological term associations from literature-supported statements describing functions of genes
Measurement: association by literature curation

Genes (143):
- TNFSF11 (TNF superfamily member 11)
- BRAF (B-Raf proto-oncogene, serine/threonine kinase)
- F3 (coagulation factor III, tissue factor)
- NEK2 (NIMA related kinase 2)
- ANXA2 (annexin A2)
- DES (desmin)
- CD274 (CD274 molecule)
- MIR708 (microRNA 708)
- CCL26 (C-C motif chemokine ligand 26)
- AMH (anti-Mullerian hormone)
- F10 (coagulation factor X)
- ATF4 (activating transcription factor 4)
- NTRK2 (neurotrophic receptor tyrosine kinase 2)
- BST1 (bone marrow stromal cell antigen 1)
- PLXDC1 (plexin domain containing 1)
- EIF2AK4 (eukaryotic translation initiation factor 2 alpha kinase 4)
- IGF1R (insulin like growth factor 1 receptor)
- CFLAR (CASP8 and FADD like apoptosis regulator)
- CDK16 (cyclin dependent kinase 16)
- HDAC3 (histone deacetylase 3)
- GCG (glucagon)
- GRP (gastrin releasing peptide)
- CA9 (carbonic anhydrase 9)
- GPR119 (G protein-coupled receptor 119)
- NPPB (natriuretic peptide B)
- FOLR1 (folate receptor alpha)
- STAT3 (signal transducer and activator of transcription 3)
- BMAL1 (basic helix-loop-helix ARNT like 1)
- SGK1 (serum/glucocorticoid regulated kinase 1)
- CCN2 (cellular communication network factor 2)
- INS (insulin)
- KCNN4 (potassium calcium-activated channel subfamily N member 4)
- BCL2 (BCL2 apoptosis regulator)
- TYMP (thymidine phosphorylase)
- PDGFRA (platelet derived growth factor receptor alpha)
- CLDN18 (claudin 18)
- MIR148A (microRNA 148a)
- FOSL1 (FOS like 1, AP-1 transcription factor subunit)
- TNF (tumor necrosis factor)
- PPIA (peptidylprolyl isomerase A)
- PON1 (paraoxonase 1)
- E2F1 (E2F transcription factor 1)
- TP53 (tumor protein p53)
- BMP2 (bone morphogenetic protein 2)
- ACVRL1 (activin A receptor like type 1)
- MDK (midkine)
- MTOR (mechanistic target of rapamycin kinase)
- BRSK2 (BR serine/threonine kinase 2)
- USP28 (ubiquitin specific peptidase 28)
- SYN1 (synapsin I)
- PNCK (pregnancy up-regulated nonubiquitous CaM kinase)
- STAT5A (signal transducer and activator of transcription 5A)
- YAP1 (Yes1 associated transcriptional regulator)
- TGFB1 (transforming growth factor beta 1)
- AURKA (aurora kinase A)
- CDH17 (cadherin 17)
- GNB3 (G protein subunit beta 3)
- NOX5 (NADPH oxidase 5)
- PLK4 (polo like kinase 4)
- TERT (telomerase reverse transcriptase)
- FBXW7 (F-box and WD repeat domain containing 7)
- RET (ret proto-oncogene)
- CORT (cortistatin)
- ALK (ALK receptor tyrosine kinase)
- SPHK1 (sphingosine kinase 1)
- PIK3CA (phosphatidylinositol-4,5-bisphosphate 3-kinase catalytic subunit alpha)
- CYP3A5 (cytochrome P450 family 3 subfamily A member 5)
- GULP1 (GULP PTB domain containing engulfment adaptor 1)
- PDGFRB (platelet derived growth factor receptor beta)
- FGFR4 (fibroblast growth factor receptor 4)
- HSP90AB1 (heat shock protein 90 alpha family class B member 1)
- EGFR (epidermal growth factor receptor)
- WNT5A (Wnt family member 5A)
- MCAM (melanoma cell adhesion molecule)
- ZEB1 (zinc finger E-box binding homeobox 1)
- CTNNB1 (catenin beta 1)
- HLX (H2.0 like homeobox)
- HRH4 (histamine receptor H4)
- MIR223 (microRNA 223)
- MIR34A (microRNA 34a)
- PSIP1 (PC4 and SRSF1 interacting protein 1)
- NFKB1 (nuclear factor kappa B subunit 1)
- DNMT1 (DNA methyltransferase 1)
- GDF2 (growth differentiation factor 2)
- PPME1 (protein phosphatase methylesterase 1)
- MSLN (mesothelin)
- RHOA (ras homolog family member A)
- PIM1 (Pim-1 proto-oncogene, serine/threonine kinase)
- SPP1 (secreted phosphoprotein 1)
- SRC (SRC proto-oncogene, non-receptor tyrosine kinase)
- IL13RA2 (interleukin 13 receptor subunit alpha 2)
- HIF1A (hypoxia inducible factor 1 subunit alpha)
- HSF1 (heat shock transcription factor 1)
- NGFR (nerve growth factor receptor)
- TNFSF10 (TNF superfamily member 10)
- SNAI1 (snail family transcriptional repressor 1)
- PARK7 (Parkinsonism associated deglycase)
- EPHA2 (EPH receptor A2)
- HNRNPK (heterogeneous nuclear ribonucleoprotein K)
- IGFBP3 (insulin like growth factor binding protein 3)
- SLC10A2 (solute carrier family 10 member 2)
- L1CAM (L1 cell adhesion molecule)
- AIF1 (allograft inflammatory factor 1)
- NGF (nerve growth factor)
- C5AR1 (complement C5a receptor 1)
- BCL2L1 (BCL2 like 1)
- RUNX2 (RUNX family transcription factor 2)
- CCNB1 (cyclin B1)
- HGF (hepatocyte growth factor)
- PINK1 (PTEN induced kinase 1)
- TNFRSF8 (TNF receptor superfamily member 8)
- PDPK1 (3-phosphoinositide dependent protein kinase 1)
- NTN1 (netrin 1)
- SCN9A (sodium voltage-gated channel alpha subunit 9)
- PRKN (parkin RBR E3 ubiquitin protein ligase)
- MAPK1 (mitogen-activated protein kinase 1)
- CD34 (CD34 molecule)
- MAPK14 (mitogen-activated protein kinase 14)
- UQCC1 (ubiquinol-cytochrome c reductase complex assembly factor 1)
- CIB1 (calcium and integrin binding 1)
- NOX1 (NADPH oxidase 1)
- F8 (coagulation factor VIII)
- SLC29A4 (solute carrier family 29 member 4)
- JTB (jumping translocation breakpoint)
- NEDD9 (neural precursor cell expressed, developmentally down-regulated 9)
- SVEP1 (sushi, von Willebrand factor type A, EGF and pentraxin domain containing 1)
- EPCAM (epithelial cell adhesion molecule)
- SLIT2 (slit guidance ligand 2)
- SQSTM1 (sequestosome 1)
- NR1H3 (nuclear receptor subfamily 1 group H member 3)
- IKBKE (inhibitor of nuclear factor kappa B kinase subunit epsilon)
- MTHFR (methylenetetrahydrofolate reductase)
- SDCBP (syndecan binding protein)
- TRPV3 (transient receptor potential cation channel subfamily V member 3)
- ADAM17 (ADAM metallopeptidase domain 17)
- CCL27 (C-C motif chemokine ligand 27)
- KDR (kinase insert domain receptor)
- RAC1 (Rac family small GTPase 1)
- CXCL8 (C-X-C motif chemokine ligand 8)
- TGM2 (transglutaminase 2)
- BCAT1 (branched chain amino acid transaminase 1)
- LMO2 (LIM domain only 2)
- VHL (von Hippel-Lindau tumor suppressor)
